Gene set: interleukin-12-mediated signaling pathway
Species: Homo sapiens
Database: Harmonizome dataset GO Biological Process Annotations 2023
Description: A series of molecular signals initiated by the binding of interleukin-12 to a receptor on the surface of a cell, and ending with regulation of a downstream cellular process, e.g. transcription. (Gene Ontology, GO_0035722)
Link: http://amigo.geneontology.org/amigo/term/GO_0035722
Set type: biological process
Association: gene-biological process associations from curated gene annotations
Measurement: association by literature curation

Genes (9):
- IL12A (interleukin 12A)
- IL12B (interleukin 12B)
- IL12RB1 (interleukin 12 receptor subunit beta 1)
- IL12RB2 (interleukin 12 receptor subunit beta 2)
- JAK2 (Janus kinase 2)
- P4HB (prolyl 4-hydroxylase subunit beta)
- PLCB1 (phospholipase C beta 1)
- STAT4 (signal transducer and activator of transcription 4)
- TYK2 (tyrosine kinase 2)
